# CC-115

Organism: Homo sapiens
Source: Probes & Drugs

Targets (8):
- RPTOR (regulatory associated protein of MTOR complex 1): cellular pActivity 7.64
- CSF1R (colony stimulating factor 1 receptor): biochemical pActivity 5.7
- PDE3B (phosphodiesterase 3B): biochemical pActivity 6.2
- MTOR (mechanistic target of rapamycin kinase): inhibitor; biochemical pActivity 7.68; drug target
- PRKDC (protein kinase, DNA-activated, catalytic subunit): biochemical pActivity 7.86
- MLST8 (MTOR associated protein MLST8): cellular pActivity 7.64
- PDE3A (phosphodiesterase 3A): biochemical pActivity 6.2
- PIK3CA (phosphatidylinositol-4,5-bisphosphate 3-kinase catalytic subunit alpha): biochemical pActivity 6.07
